Organism: Caenorhabditis elegans
Source: WormEnrichr library Coexpression Predicted GO Molecular Function 2018
Set type: genes predicted for the term from their co-expression with genes already linked to it

Genes (156):
egl-15, che-7, abts-3, npr-16, bar-1, lin-14, aat-5, nhl-1, amt-3, gar-1, slo-2, pde-6, camt-1, cca-1, syd-1, trp-1, cka-2, fut-8, kcc-2, glc-3, kin-36, gbb-1, lgc-39, twk-17, lgc-56,
lev-1, tpa-1, mdl-1, unc-10, unc-13, aex-3, kvs-5, F21D12.3, mef-2, klp-4, cal-4, cmk-1, clip-1, avr-14, rab-3, ptp-3, unc-68, tom-1, snt-4, glr-5, gpa-3, ckr-2, unc-43, cccp-1, unc-73,
saeg-1, egl-23, glr-1, eat-4, unc-82, dop-5, dlk-1, trp-2, unc-103, sad-1, hif-1, dgk-1, shk-1, flp-9, dop-3, jnk-1, exc-7, dop-2, dop-1, dnbp-1, deg-3, gap-1, nep-2, npr-28, ubc-17,
unc-25, gsa-1, kvs-3, pef-1, sbt-1, soc-2, jun-1, gar-3, ida-1, kin-29, cest-19, unc-80, gbb-2, tbc-16, klu-1, seb-3, snt-1, lgc-50, ZC190.4, gar-2, zfh-2, shw-1, tag-180, exp-2, tyra-3,
atgp-1, ccb-1, ace-2, kvs-1, unc-104, tig-2, lin-18, cdk-14, gpa-7, marc-5, tax-6, unc-7, unc-58, mec-4, mgl-3, kin-2, unc-49, unc-53, daf-7, unc-9, ptl-1, unc-77, shl-1, unc-31, slo-1,
scd-2, trk-1, gpcp-1, mrp-1, unc-18, ncx-4, unc-2, mec-1, kcnl-3, egl-19, egl-2, unc-14, tmc-1, cpna-5, pdfr-1, pde-1, twk-8, mgl-2, kcnl-1, plc-1, sem-4, B0198.3, H10E21.5, C01C4.3, pitp-1,
pde-4, unc-36, F10E7.9, cha-1, inx-1, twk-43

Set: ion transmembrane transporter activity (GO:0015075)
